GO term: branched-chain-2-oxoacid decarboxylase activity
Species: Saccharomyces cerevisiae S288C
Database: Gene Ontology annotations
Description: Catalysis of the reaction: (S)-3-methyl-2-oxopentanoate + H+ = 2-methylbutanal + CO2.
Identifier: GO:0047433
Parent terms: is a carboxy-lyase activity
Aspect: molecular function
Evidence codes: EXP inferred from experiment; IEA electronic annotation; IMP mutant phenotype; RCA reviewed computational analysis

Genes annotated directly (5):
- ARO10 (phenylpyruvate decarboxylase ARO10): enables, EXP PMID:10753893; IEA; RCA (part of L-isoleucine catabolic process; occurs in cytosol; has input hydron; has input (S)-3-methyl-2-oxovalerate; has output 2-methylbutanal)
- PDC1 (indolepyruvate decarboxylase 1): enables, EXP PMID:10753893; IMP PMID:9546164; IEA; RCA (part of L-isoleucine catabolic process; occurs in cytosol; has input hydron; has input (S)-3-methyl-2-oxovalerate; has output 2-methylbutanal)
- PDC5 (indolepyruvate decarboxylase 5): enables, EXP PMID:10753893; IMP PMID:9546164; IEA; RCA (part of L-isoleucine catabolic process; occurs in cytosol; has input hydron; has input (S)-3-methyl-2-oxovalerate; has output 2-methylbutanal)
- PDC6 (indolepyruvate decarboxylase 6): enables, EXP PMID:10753893; IEA; RCA (part of L-isoleucine catabolic process; occurs in cytosol; has input hydron; has input (S)-3-methyl-2-oxovalerate; has output 2-methylbutanal)
- THI3 (branched-chain-2-oxoacid decarboxylase THI3): enables, EXP PMID:10753893; IEA; RCA (part of L-isoleucine catabolic process; occurs in cytosol; has input hydron; has input (S)-3-methyl-2-oxovalerate; has output 2-methylbutanal)
